Organism: Homo sapiens
Source: ChEA3 tissue library, colon
Content: genes co-expressed with the factor in samples of this tissue

Co-expressed genes (300):
RP11-325E14.5 RP11-46H11.2 MAPK6P4 TMEM215 AP001258.5 RP11-123C21.3 CRHR1 NCR2 CHCHD3P3 TBC1D3JP BNIP3P7 TCEA1P3 RP11-134K13.2 RPL24P8 PHF2P2 AC138645.2 C2CD4D KRT8P6 GPS2P2 ELL2P1 SDHDP6 COPS8P2 CTD-2571E19.3 RP11-173M1.5 GAPDHP60
SMIM18 CTD-2550O8.5 LLFOS-48D6.2 TMPRSS11CP RP4-775C13.1 RP11-536P16.5 HTATSF1P1 RP3-407E4.3 HNRNPA1P73 BRWD1P2 CTB-70D19.1 XBP1P1 CBX3P5 RP11-777J24.1 CTAG2 NXPE2P1 BARHL2 KLF2P2 NPFF KRTAP19-3 SOCS5P5 KNOP1P3 RP11-810K23.10 RP4-566D2.1 EPHA8
DIO3 LRATD2 SYT9 HOXC12 NF1P7 ZBTB8OSP2 NDST4 ELAVL2 GAPDHP64 GTF2IP6 RP11-536C10.20 KCNH7 RP11-810K23.7 ATP5PDP1 PURG CRYBB1 SUCLA2P3 MED15P1 RP11-810K23.9 KRT8P23 ENSA KRT37 RP11-17M15.4 SMR3B RP11-341D18.6
ZNF602P TMEM183AP1 RAD23BP1 DNAI1 WIF1 ATP5F1AP7 RP11-452G18.2 LA16C-60G3.8 NXPH1 RP11-326E7.1 MRPS31P2 HOXC11 DYNLT3P2 LRRC63 TUB MAGEA6 RP11-555H23.1 MTATP6P16 ANP32E RP11-159H10.4 RP11-69I13.1 RPL23AP20 MANSC4 PODXL2 CTC-235G5.2
PSMA2P3 OR2H5P SYT10 RP5-836E8.1 NOP56P2 MRPS21P3 RP11-336N8.4 IGHV3-50 RP11-382H24.2 AC090453.1 AC138645.1 TMEM74 RSL24D1P2 DNAJA1P4 GLYATL3 RAD1P1 NF1P4 RP11-693J15.3 TXNP2 GAPDHP15 HMGB1P12 LL22NC03-30E12.11 RP11-798G7.4 METTL8P1 ERHP1
MTCO2P16 RP11-1021O19.2 RPS12P2 AVPR1B IGKV3-31 AC003958.1 KRT41P MAGEA13P RPL5P31 RP3-452M16.1 KLF2P1 BCRP5 GLP1R RPS24P7 TLK1P1 PTTG3P BAK1P2 MORF4L2P1 RP11-185N2.1 RPL35AP32 CTD-2651B20.2 MT3 RPL5P28 THAP12P6 CTC-422A18.2
RP11-508N12.3 CTB-50L17.2 CTD-2509G16.1 EIF1P7 RP11-995C19.2 CTD-2057J6.2 RP11-560I19.2 DRD5P1 AL022345.7 RP4-592A1.2 RP11-73B8.2 RPS26P3 RP11-500M8.6 RP11-402L1.12 HNRNPA1P18 CALM1P1 IGHVII-31-1 AC012075.1 HSPE1P5 BRCC3P1 TRAV35 GAPDHP22 AC016292.3 RP11-57C19.6 RPS4Y2
RP11-62E14.2 DPY19L2P5 AF196972.4 RP11-74E24.2 RP11-51L5.2 HNRNPA1P53 RPL29P28 RP11-510M2.7 RBBP4P3 AKR1B1P1 PPIAP27 HNRNPLP2 LIX1 TENM2 PSMC1P8 NPM1P18 CEACAMP9 HSPD1P16 TPT1P2 RP11-267D19.2 GPC4 ATP5MC2P3 DRD5P2 PHB1P10 RP11-453D16.2
KRT18P23 RP11-214N16.2 RP11-203L2.3 RP11-536C10.9 DYNLT3P1 OR7D1P SLAIN1 RP11-292B8.2 RP11-267C16.2 PRADC1P1 SDHCP3 RP11-673E1.3 PTP4A1P1 RP1-159M24.1 SINHCAFP2 FNDC3CP RP11-147L13.7 FAM81A RIMS4 TRGV7 SLC25A6P3 AC092638.2 CTC-412M14.6 RP11-110J1.2 IGLV3-29
NPM1P48 STXBP1 UBTFL9 AC017079.3 RP11-388M20.7 RP11-422P24.9 LRRN3 RP11-14I17.1 AC092106.1 CDC42P4 HMGB1P28 RPL13AP RP11-154D6.2 PM20D1 RP11-739N20.3 MAGEA12 AK6P1 RP11-3L10.3 RP4-560B9.4 CNN2P12 IGLV3-13 CALY RP11-501C14.7 XCL1 RPL21P108
TMX4 CACNG2 HDC FOXG1 CTC-448F2.3 CPNE4 RP11-162A12.3 RP11-703I16.2 KRT8P47 AK4P5 LIMS1 RPS5P3 KRT18P15 NUDT11 OR7M1P LRRC74A ST6GALNAC4P1 EEF1B2P8 PPM1E OR2H2 CTD-2138O14.1 RPS4XP3 CTD-2008P7.5 RP11-366I13.3 AC002056.3
RP11-137J7.3 COX7A2P1 C1orf105 RP11-844G16.1 RPL23AP76 AC011933.2 SSTR4 CCNG1P1 RPS15AP36 HDGFL1 RP11-419M24.5 HCG4P8 RPL31P35 IFIT1P1 CTD-2015B23.2 CTD-2248H3.1 ADCY1 RP11-1319K7.1 RP11-195E2.2 DSG1 KIR2DL4 COL26A1 RP11-6J24.3 OR4N1P ARGFX

Transcription factor: BARX1 (BARX homeobox 1)
